# carbamate kinase activity

Organism: Escherichia coli K-12
Source: Gene Ontology annotations
Aspect: molecular function
Evidence codes: IBA biological aspect of ancestor; IDA direct assay; IEA electronic annotation; ISO sequence orthology

Catalysis of the reaction: hydrogencarbonate + NH4+ + ATP = carbamoyl phosphate + ADP + H2O + H+.

Genes annotated directly (3):
- AllK: enables, IDA PMID:36384810; IEA; IBA; ISO PMID:22693442
- yqeA (putative amino acid kinase YqeA): enables, IEA
- yahI (carbamate kinase-like protein YahI): enables, IEA

Identifier: GO:0008804
Parent terms: is a kinase activity; is a phosphotransferase activity, carboxyl group as acceptor
